KCNA5
Homo sapiens, Enrichr library BioPlex 2017

Set type: proteins that physically interact with the named protein or belong to its complex
Resource: http://bioplex.hms.harvard.edu/

Genes (27):
- ATP2B4 (ATPase plasma membrane Ca2+ transporting 4)
- DOLK (dolichol kinase)
- YIPF4 (Yip1 domain family member 4)
- SLC27A6 (solute carrier family 27 member 6)
- CYB5R1 (cytochrome b5 reductase 1)
- ABCD4 (ATP binding cassette subfamily D member 4)
- LEMD2 (LEM domain nuclear envelope protein 2)
- ANKLE2 (ankyrin repeat and LEM domain containing 2)
- ABCB10 (ATP binding cassette subfamily B member 10)
- TMX2 (thioredoxin related transmembrane protein 2)
- ADCK2 (aarF domain containing kinase 2)
- NT5C3A (5'-nucleotidase, cytosolic IIIA)
- ATP2A3 (ATPase sarcoplasmic/endoplasmic reticulum Ca2+ transporting 3)
- RHBDD3 (rhomboid domain containing 3)
- VANGL2 (VANGL planar cell polarity protein 2)
- MTNAP1 (mitochondrial nucleoid associated protein 1)
- ADCY3 (adenylate cyclase 3)
- KCNAB2 (potassium voltage-gated channel subfamily A regulatory beta subunit 2)
- SLC30A6 (solute carrier family 30 member 6)
- DNAJC18 (DnaJ heat shock protein family (Hsp40) member C18)
- TMEM223 (transmembrane protein 223)
- GOLM1 (golgi membrane protein 1)
- GHDC (GH3 domain containing)
- KCNA3 (potassium voltage-gated channel subfamily A member 3)
- LTAP1 (lipid transport auxiliary protein 1)
- NPHP1 (nephrocystin 1)
- SARAF (store-operated calcium entry associated regulatory factor)
